positive regulation of lipid metabolic process (GO:0045834)
Drosophila melanogaster, FlyEnrichr library GO Biological Process GeneRIF Predicted zscore

Set type: genes predicted for the term from their co-expression with genes already linked to it

Genes (31):
Ada2a Src42A sd disp DCP2 Fak Cyfip Apc kug tara Kdm2 Ge-1 tefu Itpr DIP2 unc-5 Dark Hem Chc tud Csk fs(1)h kto Wnt5 babo
robo1 Dhc64C Ptp4E mib1 alpha-Spec Sos
